# precocious

Organism: Homo sapiens
Source: Harmonizome dataset GeneRIF Biological Term Annotations
Set type: biological term
Association: gene-biological term associations from literature-supported statements describing functions of genes
Measurement: association by literature curation

Genes (32):
CAMK2D, PSEN1, SGO1, GNAS, LEPR, INS, ESR1, KISS1, ABCC9, NR0B1, GHRH, TRPV4, MKRN3, UBE2C, IRS1, PCP4, CDK1, VDR, NFIB, IGFALS, SERPINE1, OS9, FSHR, KISS1R, RHOA,
AKR1C3, CETP, IGF1, LEPQTL1, TP53, AMH, PITX2
